TOR signaling
Mus musculus, Gene Ontology annotations

The series of molecular signals mediated by TOR (Target of rapamycin) proteins, members of the phosphoinositide (PI) 3-kinase related kinase (PIKK) family that act as serine/threonine kinases in response to nutrient availability or growth factors.

Identifier: GO:0031929
Synonyms: target of rapamycin signaling pathway; target of rapamycin signalling pathway; TOR signal transduction; TOR signaling pathway; TOR signalling pathway
Parent terms: is a intracellular signal transduction
Child terms with annotated genes: TORC1 signaling (69); TORC2 signaling (17)
Aspect: biological process
Evidence codes: IBA biological aspect of ancestor; IDA direct assay; IEA electronic annotation; IGI genetic interaction; IMP mutant phenotype; ISO sequence orthology; ISS sequence or structural similarity

Genes annotated directly (23):
- Tiprl (TIP41, TOR signalling pathway regulator-like (S. cerevisiae)): involved in, IBA
- Mtor (mechanistic target of rapamycin kinase): involved in, IMP PMID:15485918; IGI with RNAcentral:URS0000554A4F_10090 (occurs in cardiac muscle cell; negatively regulates autophagy) PMID:26160071; ISS; IEA; 1 more
- Eva1a (eva-1 homolog A, regulator of programmed cell death): acts upstream of or within, IMP PMID:26905199; IMP PMID:28151473 | involved in, IBA
- Rps6kb2 (ribosomal protein S6 kinase B2): involved in, ISS; IEA; ISO
- Igbp1b (immunoglobulin (CD79A) binding protein 1b): involved in, IBA
- Eif4ebp1 (eukaryotic translation initiation factor 4E binding protein 1): involved in, ISS; ISO
- Meak7 (MTOR associated protein, eak-7 homolog): involved in, ISS; IBA; IEA; ISO
- Gata3 (GATA binding protein 3): involved in, IMP PMID:20696860
- Lipa (lipase A, lysosomal acid type): acts upstream of or within, IMP PMID:22383970; IMP PMID:24287405; IMP PMID:25807535
- Icmt (isoprenylcysteine carboxyl methyltransferase): acts upstream of or within, IMP PMID:23686339
- Mlst8 (MTOR associated protein, LST8 homolog (S. cerevisiae)): involved in, IEA; IBA
- Eif4ebp2 (eukaryotic translation initiation factor 4E binding protein 2): acts upstream of or within, IDA PMID:8939971 | involved in, IMP PMID:20347422
- Rps6kb1 (ribosomal protein S6 kinase B1): involved in, ISS; IEA; ISO
- Rps6 (ribosomal protein S6): involved in, ISO
- Disc1 (disrupted in schizophrenia 1): involved in, IMP PMID:19778506
- Rhebl1 (Ras homolog enriched in brain like 1): involved in, IEA; ISO
- Cntnap2 (contactin associated protein-like 2): involved in, IMP (part of social behavior) PMID:30816216; IMP (occurs in dorsal root ganglion) PMID:31874168
- Rictor (RPTOR independent companion of MTOR, complex 2): involved in, IEA
- Igbp1 (immunoglobulin (CD79A) binding protein 1): involved in, IBA
- Larp1 (La ribonucleoprotein 1, translational regulator): involved in, ISS; IEA; ISO
- Ppdpf (pancreatic progenitor cell differentiation and proliferation factor): acts upstream of or within, IDA PMID:34031390; IMP PMID:34031390
- Rptor (regulatory associated protein of MTOR, complex 1): involved in, IEA; ISS; ISO
- Ccdc88a (coiled coil domain containing 88A): involved in, IDA PMID:19778506

Further genes annotated to more specific terms (71):
Akt1, Akt1s1, Atxn3, Btrc, Card11, Csnk1a1, Cul1, Depdc5, Deptor, Ep300, Flcn, Fnip1, Gpr155, Gpr180, Gsk3b, Gusb, Ins1, Ins2, Lamtor1, Lamtor2, Lamtor3, Lamtor4, Lamtor5, Mapk3, Mapkap1,
Mat2a, Mfsd8, Nlk, Nprl2, Ogt, Otub1, Otud7b, Peli1, Pik3ca, Pink1, Prkaa1, Prkaa2, Prkaca, Prkacb, Prmt1, Prr5, Prr5l, Rbx1, Rheb, Rnf152, Rps6ka1, Rps6ka2, Rps6ka3, Rps6ka4, Rps6ka5,
Rps6ka6, Rraga, Rragc, Samtor, Sesn2, Sesn3, Src, Srms, Syap1, Syk, Tbk1, Traf2, Tsc1, Tsc2, Ube2d1, Ube2w, Usp4, Usp7, Wdr24, Ywhag, Ywhaz
